Gene set: FU97
Species: Homo sapiens
Database: Harmonizome dataset Sanger Dependency Map Cancer Cell Line Proteomics
Link: https://cellmodelpassports.sanger.ac.uk/passports/SIDM00503
Set type: cell line
Association: gene-cell line associations by differential expression of genes across cell lines
Measurement: protein expression by mass spectrometry

Higher abundance (100):
ABHD12, ACADSB, ACSF2, AGMAT, AGTRAP, AKAP8L, ALDH18A1, ALDH6A1, APOA1, APOE, ARMC8, ATAD3B, ATP1A1, ATP1B3, ATP4A, ATRN, B3GAT3, B4GAT1, C5orf15, CCDC51, CLCN6, CLU, CNOT3, COPS2, CPS1,
CRYZ, CTSA, DHCR24, DNAJC11, DNAJC19, DNASE2, DUSP9, ECHDC3, FAM169A, FAM8A1, FASTKD5, FZD7, GGCX, GNL1, GPC3, HACL2, HDHD3, HIBCH, HRG, HSCB, IDH2, IGF2R, ITM2B, JAG1, KIAA2013,
LMAN1, MCCC1, MCCC2, MCEE, MLF2, MMS19, MOGS, MPI, MPZL1, MRI1, NCOR1, NDUFAF7, NIF3L1, NIPSNAP1, NMNAT1, NUDT2, NYX, OPA1, OR7E7P, PALM3, PBXIP1, PC, PCCB, PDCD6, PDIA5,
PDSS2, PEX14, PITRM1, POLA1, PON2, PPFIBP1, PRDX3, PTPRF, REEP6, RP2, RTN4IP1, SDHAF2, SEC62, SEPHS2, SERPINA1, SERPINF1, SLC25A18, SLC39A14, SNTB1, STAM2, THOP1, TMCO1, TMT1A, UTRN, WFS1

Lower abundance (99):
ARHGDIA, RPS16, CAPRIN1, TTC1, C6orf120, NACA, RPS26, GTF2B, EIF4A1, PLP2, KRI1, SEC23B, CCNB1, TUBA1C, SERBP1, EHMT1, BZW2, RAB34, SKIC3, FAF1, RPS17, RPS19, YWHAQ, UCHL5, CCDC7,
SRP72, FOXP4, SRP68, RPS5, IRGQ, ETF1, BTF3, CENPH, GPATCH4, RPS3A, TOMM34, ABCE1, CNOT6L, MOB4, CHRAC1, FAM120A, RPS18, IPO7, DPF2, NCAPH, POLG2, RPS2, RPS14, ASCC2, YBX3,
PGM1, LTA4H, SRP19, CLUH, RPS10, SSRP1, RPP25L, TRIM28, RPS27, TBL1XR1, UBXN1, RPS6, RPS3, KPNA6, COPS5, RPSA, FCRLA, XPO1, RPS15A, MTA2, RPS8, PIN1, SMARCA5, SMC1B, KIF18A,
DIAPH1, COPS6, RPS13, EIF3E, MAP2K2, RPS11, LUC7L, PPP2CA, NKAP, TUBGCP2, WDR70, EIF3H, RPS25, PKM, RAB3GAP1, TAB1, CNBP, PRDM15, PPP1R7, CHAF1B, VARS1, UBE2R2, CSF3, CYP24A1
